Gene set: embryonal renal neoplasm
Species: Homo sapiens
Database: Harmonizome dataset HPO Gene-Disease Associations
Description: The presence of an embryonal neoplasm of the kidney that primarily affects children. (Human Phenotype Ontology, HP_0011794)
Link: http://compbio.charite.de/hpoweb/showterm?id=HP:0011794
Set type: phenotype
Association: gene-phenotype associations by mapping disease genes to disease phenotypes
Measurement: association by data aggregation

Genes (21):
BUB1B, KCNQ1OT1, CEP57, BUB3, H19, IGF2, DIS3L2, GPC3, BUB1, PIK3CA, CDC73, HDAC4, CDKN1C, BRCA2, PALB2, WT1, NSD1, GPC4, TP53, BMPER, TRIM37
